Phenotype: hypochord
Organism: Danio rerio
Source: ZFIN single-gene phenotypes, by affected structure or process
Aspect: zebrafish anatomy
Portion of tissue that arises from the arise from the lateral edges of the shield and is located immediately ventral to the notochord. The hypochord is thought to play a role in positioning the dorsal aorta. Unlike in frogs and axolotl, the hypochord does not appear to be endodermally derived.
Identifier: ZFA:0000031
Parent terms: is a anatomical entity; is a portion of tissue; part of endoderm

Genes whose perturbation gives this phenotype (12):
- col8a1a (collagen, type VIII, alpha 1a): (rough endoplasmic reticulum increased size) col8a1a<m208/m208> ZDB-PUB-081203-22
- fbxo5 (F-box protein 5): (cell increased size) fbxo5<x1/x1> ZDB-PUB-130514-1; (cell separated from hypochord cell) fbxo5<x1/x1> ZDB-PUB-130514-1
- fzd2 (frizzled class receptor 2): (undulate) WT + MO2-fzd2 + MO3-fzd2 ZDB-PUB-010807-16
- lamb1a (laminin subunit beta 1a): (morphology) lamb1a<m189/m189> (AB) ZDB-PUB-970210-10
- mib1 (MIB E3 ubiquitin protein ligase 1): (absent) mib1<ta52b/ta52b> ZDB-PUB-180828-7; (absent) mib1<ta52b/ta52b> (AB) ZDB-PUB-200910-9
- ndr1 (nodal-related 1): (decreased amount) ndr1<cz35/cz35> ZDB-PUB-151104-3
- noto (notochord homeobox): (aplastic) WT + MO2-noto ZDB-PUB-101222-49; (disorganized) WT + MO2-noto ZDB-PUB-101222-49
- nup214 (nucleoporin 214): (increased distribution) AB/TU + MO1-nup214 ZDB-PUB-190613-3; (increased amount) AB/TU + MO2-nup214 ZDB-PUB-190613-3; (increased amount) AB/TU + MO1-nup214 ZDB-PUB-190613-3; 1 more
- pth1r (parathyroid hormone 1 receptor): (Notch signaling pathway decreased process quality) qmc61Tg + MO2-pth1r ZDB-PUB-130416-21
- pthlha (parathyroid hormone-like hormone a): (Notch signaling pathway decreased process quality) qmc61Tg + MO2-pthlha ZDB-PUB-130416-21
- sox32 (SRY-box transcription factor 32): (decreased length) sox32<ta56/ta56> ZDB-PUB-991102-11
- tbx16 (T-box transcription factor 16): (spatial pattern) tbx16<b104/b104> ZDB-PUB-170712-14
